# HS688AT SKIN

Organism: Homo sapiens
Source: Enrichr library Cancer Cell Line Encyclopedia
Set type: genes highly expressed in a cancer cell line relative to other lines
Resource: https://portals.broadinstitute.org/ccle/home

Genes (192):
LOC100134259, LRRC2, ADAM33, CALHM5, DOK5, OLFML3, NFIX, ADAMTSL1, SGCD, SMPD1, HSPB2, OPCML, SFRP2, ENPP1, KCNK2, ADAMTS5, ACAN, SYNDIG1, LOC729420, EMX2, TNS1, ADRA1D, ADGRA2, TMEM50A, LOC100507632,
PSG2, COMP, CARMN, PSG5, ZNF385D, HSPB3, HSPG2, COL6A1, MBNL1-AS1, RCN3, HAS2, TBX15, NLGN4Y, THBS2, COL6A2, ADGRL4, PCDH18, LRP1, LOC100132987, TSPAN18, PODNL1, KIRREL3, CXCL12, SULF1, MKX,
STMN2, ISLR, ENPP2, LRRC15, RIMS1, ITGA11, DPT, TAFA5, RECK, NTNG1, MIR497HG, PSG4, MASP1, GAS6, FBLN2, TNFSF12, KRT34, CCN5, PLAC9, LOC404266, CHRM2, PRR16, FGF7, LDB2, TMEM204,
PDGFRB, CERCAM, ZBTB47, PRRX2, EN1, GANC, ZNF503, CYB5R3, SEMA7A, HTR2A, HTR1F, LMO7, SERPING1, MYH3, SCARF2, FBLN5, ACTC1, BGN, CLIP3, LEP, KCTD10, CCN4, TBX20, CH25H, SNHG28,
MFAP4, GRIA3, CTF1, HOXC8, HAPLN1, AKAP6, ASPN, LTBP2, HSPB6, EMILIN1, DKK2, GAS1, ITGBL1, SSTR1, IRAG1, LAMA2, PRKG1, SEL1L2, MMP3, KRTAP1-5, NDNF, LOC285084, CTSK, ZIC1, TWIST2,
HSPB7, EMX2OS, TOM1, TMEM47, GREM1, MXRA8, KCNJ8, PTH1R, SPATA18, FIBIN, NTF3, PODN, MYH2, COL8A2, PAMR1, MYH1, ADGRD1, PARP3, SMIM43, SYNPO2, CNTN3, GALNT15, MXRA5, SLIT3, SPON2,
PTGIS, NLRP13, TMEM119, PICSAR, DACT3, DCN, GREM2, COX7A1, WNT2, GABBR2, NAALADL1, PRRX1, P4HA3, KRTAP1-1, OR1Q1, GSTM5, TRPC4, PLCD1, CNN1, BMPER, FNDC1, AK5, PSG9, MFAP5, SYNC,
AQP1, LIMS2, CEMIP, SGCG, ELN, ARHGAP24, ARSB, ATOH8, LOC100507165, LRRN4CL, NFASC, ITGA8, MRGPRF, LMOD1, ADAMTS2, VSTM4, CD248
